adenosine kinase activity (GO:0004001)
Homo sapiens, miEAA, GO Annotations indirect mature

microRNAs (34):
hsa-miR-4674, hsa-miR-6744-3p, hsa-miR-6783-3p, hsa-miR-6878-3p, hsa-miR-6742-3p, hsa-miR-8079, hsa-miR-1343-3p, hsa-miR-532-3p, hsa-miR-7158-3p, hsa-miR-1260a, hsa-miR-6749-3p, hsa-miR-1914-5p, hsa-miR-1245a, hsa-miR-16-5p, hsa-miR-5571-5p, hsa-miR-23a-5p, hsa-miR-1224-3p, hsa-miR-4279, hsa-miR-4437, hsa-miR-6813-3p, hsa-miR-203b-3p, hsa-miR-4757-5p, hsa-miR-597-5p, hsa-miR-4680-5p, hsa-miR-212-5p,
hsa-miR-6513-3p, hsa-miR-1260b, hsa-miR-592, hsa-miR-23b-5p, hsa-miR-6852-5p, hsa-miR-1976, hsa-miR-498-5p, hsa-miR-378g, hsa-miR-939-3p
